Gene set: mmu-miR-1927
Species: Mus musculus
Database: Enrichr library miRTarBase 2017
Set type: experimentally supported targets of a microRNA
Resource: http://mirtarbase.mbc.nctu.edu.tw/

Genes (38):
Sap18, Kalrn, Mtfmt, Rwdd4a, Chrnb4, ZNF778, C15ORF59, Moap1, ZNF3, Lypd1, Llgl1, Mbp, Ston2, Rgs9bp, Nufip2, Sertad2, Serpinf2, Kcnj5, Il17re, S1pr3, Ddx27, Sos1, Scd1, Mfsd2b, Cnr2,
Dnajb1, Rbm14, Trappc13, Ccdc157, Rft1, Acmsd, Cpm, Xpnpep3, Ajuba, Dcaf10, Sin3a, Tcf25, Zfp326
